Organism: Homo sapiens
Source: TFLink, small- and large-scale evidence (part 1 of 4)

Targets (14430):
A1BG, A2ML1, A3GALT2, AAAS, AACS, AADACL3, AADAT, AAGAB, AAK1, AAMDC, AAMP, AANAT, AAR2, AARD, AARS1, AARS2, AARSD1, AASDH, AASDHPPT, AASS, AATF, ABAT, ABCA1, ABCA10, ABCA2,
ABCA3, ABCA4, ABCA5, ABCA7, ABCA8, ABCB1, ABCB10, ABCB4, ABCB6, ABCB8, ABCB9, ABCC1, ABCC10, ABCC11, ABCC12, ABCC3, ABCC4, ABCC5, ABCD1, ABCD2, ABCD3, ABCD4, ABCE1, ABCF1, ABCF2,
ABCF3, ABCG1, ABCG2, ABHD10, ABHD11, ABHD12, ABHD13, ABHD14A, ABHD14A-ACY1, ABHD14B, ABHD15, ABHD16A, ABHD16B, ABHD17A, ABHD17B, ABHD17C, ABHD18, ABHD2, ABHD3, ABHD4, ABHD5, ABHD6, ABHD8, ABI1, ABI2,
ABI3BP, ABITRAM, ABL1, ABL2, ABLIM1, ABLIM2, ABLIM3, ABR, ABRACL, ABRAXAS1, ABRAXAS2, ABT1, ABTB1, ABTB2, ABTB3, ACAA1, ACAA2, ACACA, ACACB, ACAD10, ACAD11, ACAD8, ACAD9, ACADM, ACADS,
ACADSB, ACADVL, ACAN, ACAP1, ACAP2, ACAP3, ACAT1, ACAT2, ACBD3, ACBD4, ACBD5, ACBD7, ACCS, ACD, ACE, ACE2, ACER2, ACER3, ACHE, ACIN1, ACKR2, ACKR3, ACLY, ACMSD, ACO1,
ACO2, ACOD1, ACOT11, ACOT13, ACOT2, ACOT4, ACOT7, ACOT8, ACOT9, ACOX1, ACOX2, ACOX3, ACOXL, ACP1, ACP2, ACP3, ACP6, ACSBG2, ACSF2, ACSF3, ACSL1, ACSL3, ACSL4, ACSL6, ACSM1,
ACSS2, ACSS3, ACTA1, ACTA2, ACTB, ACTBL2, ACTG1, ACTG2, ACTL6A, ACTL6B, ACTL7A, ACTMAP, ACTN1, ACTN2, ACTN3, ACTN4, ACTR10, ACTR1A, ACTR1B, ACTR2, ACTR3, ACTR3B, ACTR3C, ACTR5, ACTR6,
ACTR8, ACVR1, ACVR1B, ACVR1C, ACVR2A, ACVR2B, ACY1, ACYP1, ACYP2, ADA, ADA2, ADAM10, ADAM11, ADAM15, ADAM17, ADAM19, ADAM22, ADAM23, ADAM28, ADAM29, ADAM8, ADAM9, ADAMTS1, ADAMTS10, ADAMTS12,
ADAMTS14, ADAMTS15, ADAMTS16, ADAMTS17, ADAMTS18, ADAMTS19, ADAMTS20, ADAMTS3, ADAMTS4, ADAMTS5, ADAMTS6, ADAMTS9, ADAMTSL1, ADAMTSL3, ADAMTSL4, ADAMTSL5, ADAP1, ADAP2, ADAR, ADARB1, ADARB2, ADAT1, ADAT2, ADAT3, ADCK1,
ADCK2, ADCK5, ADCY3, ADCY4, ADCY6, ADCY7, ADCY9, ADCYAP1, ADCYAP1R1, ADD1, ADD2, ADD3, ADGRA1, ADGRA2, ADGRA3, ADGRB1, ADGRB2, ADGRB3, ADGRD1, ADGRE3, ADGRE5, ADGRF1, ADGRF2P, ADGRF3, ADGRF4,
ADGRF5, ADGRG1, ADGRG2, ADGRG3, ADGRG6, ADGRG7, ADGRL1, ADGRL2, ADGRL4, ADGRV1, ADH1C, ADH5, ADHFE1, ADIPOQ, ADIPOR1, ADIPOR2, ADIRF, ADISSP, ADK, ADM, ADM2, ADM5, ADNP, ADNP2, ADO,
ADORA1, ADORA2A, ADORA2B, ADPGK, ADPRH, ADPRHL1, ADPRM, ADPRS, ADRA1A, ADRA1B, ADRA1D, ADRA2A, ADRA2B, ADRA2C, ADRB1, ADRM1, ADSL, ADSS1, ADSS2, ADTRP, AEBP1, AEBP2, AEN, AFAP1, AFAP1L1,
AFDN, AFF1, AFF2, AFF3, AFF4, AFG1L, AFG2A, AFG2B, AFG3L2, AFMID, AFP, AFTPH, AGA, AGAP1, AGAP3, AGBL2, AGBL3, AGBL4, AGBL5, AGFG1, AGFG2, AGGF1, AGK, AGL, AGO1,
AGO2, AGO3, AGO4, AGPAT1, AGPAT2, AGPAT3, AGPAT4, AGPAT5, AGPS, AGR2, AGRN, AGT, AGTPBP1, AGTR1, AGTRAP, AHCTF1, AHCY, AHCYL1, AHCYL2, AHDC1, AHI1, AHNAK, AHNAK2, AHR, AHSA1,
AHSA2P, AIDA, AIF1L, AIFM1, AIFM2, AIG1, AIM2, AIMP1, AIMP2, AIP, AIPL1, AIRE, AIRIM, AJAP1, AJUBA, AK1, AK2, AK3, AK4, AK5, AK6, AK7, AK8, AK9, AKAP1,
AKAP10, AKAP11, AKAP12, AKAP13, AKAP17A, AKAP19, AKAP3, AKAP5, AKAP6, AKAP7, AKAP8, AKAP8L, AKAP9, AKIP1, AKIRIN1, AKIRIN2, AKNA, AKNAD1, AKR1A1, AKR1B1, AKR1B10, AKR1B15, AKR1C3, AKR1D1, AKR1E2,
AKR7A2, AKT1, AKT1S1, AKT2, AKT3, AKTIP, ALAD, ALAS1, ALB, ALCAM, ALDH16A1, ALDH18A1, ALDH1A1, ALDH1A2, ALDH1A3, ALDH1B1, ALDH1L1, ALDH1L2, ALDH2, ALDH3A1, ALDH3A2, ALDH3B1, ALDH3B2, ALDH4A1, ALDH5A1,
ALDH6A1, ALDH7A1, ALDH9A1, ALDOA, ALDOC, ALG1, ALG10, ALG10B, ALG11, ALG12, ALG13, ALG14, ALG1L1P, ALG2, ALG3, ALG5, ALG6, ALG8, ALG9, ALK, ALKAL2, ALKBH1, ALKBH2, ALKBH3, ALKBH4,
ALKBH5, ALKBH6, ALKBH7, ALKBH8, ALMS1, ALOX12, ALOX12B, ALOX15, ALOX5, ALOX5AP, ALOXE3, ALPI, ALPK1, ALPK2, ALPL, ALPP, ALS2, ALX4, ALYREF, AMACR, AMBRA1, AMD1, AMDHD1, AMDHD2, AMER1,
AMER2, AMER3, AMFR, AMH, AMIGO1, AMIGO2, AMIGO3, AMMECR1, AMMECR1L, AMN1, AMOT, AMOTL1, AMOTL2, AMPD2, AMPD3, AMPH, AMT, AMZ1, AMZ2, ANAPC1, ANAPC10, ANAPC11, ANAPC13, ANAPC15, ANAPC16,
ANAPC2, ANAPC4, ANAPC5, ANAPC7, ANG, ANGEL1, ANGEL2, ANGPT1, ANGPT2, ANGPTL2, ANGPTL3, ANGPTL4, ANK2, ANK3, ANKAR, ANKDD1A, ANKDD1B, ANKEF1, ANKFN1, ANKFY1, ANKH, ANKHD1, ANKHD1-EIF4EBP3, ANKIB1, ANKK1,
ANKLE1, ANKLE2, ANKMY1, ANKMY2, ANKRA2, ANKRD1, ANKRD10, ANKRD11, ANKRD12, ANKRD13A, ANKRD13B, ANKRD13C, ANKRD13C-DT, ANKRD13D, ANKRD16, ANKRD17, ANKRD18A, ANKRD18B, ANKRD2, ANKRD20A4P, ANKRD22, ANKRD23, ANKRD24, ANKRD26, ANKRD27,
ANKRD28, ANKRD31, ANKRD33, ANKRD33B, ANKRD34A, ANKRD35, ANKRD36, ANKRD36B, ANKRD36C, ANKRD37, ANKRD39, ANKRD40, ANKRD40CL, ANKRD42, ANKRD44, ANKRD46, ANKRD49, ANKRD50, ANKRD52, ANKRD53, ANKRD54, ANKRD6, ANKRD60, ANKRD62, ANKRD63,
ANKRD65, ANKRD9, ANKS1A, ANKS1B, ANKS3, ANKS6, ANKUB1, ANKZF1, ANLN, ANO1, ANO10, ANO2, ANO3, ANO4, ANO6, ANO7, ANO8, ANOS1, ANP32A, ANP32B, ANP32E, ANPEP, ANTKMT, ANTXR1, ANTXR2,
ANTXRL, ANXA1, ANXA11, ANXA2, ANXA2R, ANXA3, ANXA4, ANXA5, ANXA6, ANXA7, ANXA8, ANXA8L1, ANXA9, AOAH, AOC2, AOPEP, AOX1, AP1AR, AP1B1, AP1G1, AP1G2, AP1M1, AP1M2, AP1S1, AP1S2,
AP1S3, AP2A1, AP2A2, AP2B1, AP2M1, AP2S1, AP3B1, AP3B2, AP3D1, AP3M1, AP3M2, AP3S1, AP3S2, AP4B1, AP4E1, AP4M1, AP4S1, AP5B1, AP5M1, AP5S1, AP5Z1, APAF1, APBA1, APBA2, APBA3,
APBB1, APBB2, APBB3, APC, APC2, APCDD1, APCDD1L, APEH, APEX1, APEX2, APH1A, APH1B, API5, APIP, APLF, APLN, APLP1, APLP2, APMAP, APOA5, APOB, APOBEC1, APOBEC3B, APOBEC3C, APOBEC3D,
APOBEC3H, APOC3, APOD, APOE, APOH, APOL2, APOL3, APOL6, APOLD1, APOM, APOO, APOOL, APP, APPBP2, APPL1, APPL2, APRT, APTX, AQP1, AQP11, AQP3, AQP4, AQP5, AQP6, AQP7,
AQR, AR, ARAF, ARAP1, ARAP2, ARAP3, ARB2A, ARC, ARCN1, AREG, AREL1, ARF1, ARF3, ARF4, ARF5, ARF6, ARFGAP1, ARFGAP2, ARFGAP3, ARFGEF1, ARFGEF2, ARFGEF3, ARFIP1, ARFIP2, ARFRP1,
ARG2, ARGLU1, ARHGAP1, ARHGAP10, ARHGAP11A, ARHGAP11B, ARHGAP12, ARHGAP15, ARHGAP17, ARHGAP18, ARHGAP19, ARHGAP20, ARHGAP21, ARHGAP22, ARHGAP23, ARHGAP24, ARHGAP25, ARHGAP26, ARHGAP27, ARHGAP28, ARHGAP29, ARHGAP30, ARHGAP31, ARHGAP32, ARHGAP33,
ARHGAP35, ARHGAP4, ARHGAP40, ARHGAP42, ARHGAP44, ARHGAP45, ARHGAP5, ARHGAP6, ARHGAP9, ARHGDIA, ARHGDIB, ARHGDIG, ARHGEF1, ARHGEF10, ARHGEF10L, ARHGEF11, ARHGEF12, ARHGEF16, ARHGEF17, ARHGEF18, ARHGEF19, ARHGEF2, ARHGEF25, ARHGEF26, ARHGEF28,
ARHGEF3, ARHGEF33, ARHGEF37, ARHGEF38, ARHGEF39, ARHGEF4, ARHGEF40, ARHGEF6, ARHGEF7, ARHGEF9, ARID1A, ARID1B, ARID2, ARID3A, ARID3B, ARID3C, ARID4A, ARID4B, ARID5A, ARID5B, ARIH1, ARIH2, ARIH2OS, ARK2C, ARK2N,
ARL1, ARL10, ARL13B, ARL14, ARL14EP, ARL14EPL, ARL15, ARL16, ARL2, ARL2-SNX15, ARL2BP, ARL3, ARL4A, ARL4D, ARL5A, ARL5B, ARL6, ARL6IP1, ARL6IP4, ARL6IP5, ARL6IP6, ARL8A, ARL8B, ARLN, ARMC1,
ARMC10, ARMC12, ARMC2, ARMC5, ARMC6, ARMC7, ARMC8, ARMC9, ARMCX2, ARMCX3, ARMCX4, ARMCX5, ARMH1, ARMH3, ARMH4, ARNT, ARNT2, ARPC1A, ARPC1B, ARPC2, ARPC3, ARPC4, ARPC4-TTLL3, ARPC5, ARPC5L,
ARPIN, ARPIN-AP3S2, ARPP19, ARPP21, ARRB1, ARRB2, ARRDC1, ARRDC2, ARRDC3, ARRDC4, ARSA, ARSB, ARSD, ARSG, ARSJ, ARSK, ART1, ART4, ART5, ARTN, ARV1, ARVCF, AS3MT, ASAH1, ASAH2B,
ASAP1, ASAP2, ASAP3, ASB1, ASB13, ASB16, ASB2, ASB3, ASB4, ASB5, ASB6, ASB7, ASB8, ASB9, ASCC1, ASCC2, ASCC3, ASCL5, ASDURF, ASF1A, ASF1B, ASGR1, ASH1L, ASH2L, ASIC1,
ASIC2, ASIC3, ASL, ASMTL, ASNS, ASNSD1, ASPH, ASPHD1, ASPHD2, ASPM, ASPSCR1, ASRGL1, ASS1, ASTE1, ASTL, ASTN2, ASXL1, ASXL2, ATAD1, ATAD2, ATAD2B, ATAD3A, ATAD3B, ATAD3C, ATAD5,
ATAT1, ATCAY, ATE1, ATF1, ATF2, ATF3, ATF4, ATF5, ATF6, ATF6B, ATF7, ATF7-NPFF, ATF7IP, ATF7IP2, ATG10, ATG101, ATG12, ATG13, ATG14, ATG16L1, ATG16L2, ATG2A, ATG3, ATG4A, ATG4B,
ATG4C, ATG4D, ATG5, ATG7, ATG9A, ATG9B, ATIC, ATL1, ATL2, ATL3, ATM, ATMIN, ATN1, ATOH8, ATOSA, ATOSB, ATOX1, ATP10A, ATP10D, ATP11A, ATP11B, ATP11C, ATP13A1, ATP13A2, ATP13A3,
ATP13A4, ATP13A5, ATP1A1, ATP1A3, ATP1B1, ATP1B3, ATP23, ATP2A1, ATP2A2, ATP2A3, ATP2B1, ATP2B2, ATP2B3, ATP2B4, ATP2C1, ATP2C2, ATP5F1A, ATP5F1B, ATP5F1C, ATP5F1D, ATP5F1E, ATP5IF1, ATP5MC1, ATP5MC2, ATP5MC3,
ATP5ME, ATP5MF, ATP5MF-PTCD1, ATP5MG, ATP5MJ, ATP5MK, ATP5PB, ATP5PD, ATP5PF, ATP5PO, ATP6AP1, ATP6AP1L, ATP6AP2, ATP6V0A1, ATP6V0A2, ATP6V0A4, ATP6V0B, ATP6V0C, ATP6V0D1, ATP6V0D2, ATP6V0E1, ATP6V0E2, ATP6V1A, ATP6V1B2, ATP6V1C1,
ATP6V1C2, ATP6V1D, ATP6V1E1, ATP6V1E2, ATP6V1F, ATP6V1G1, ATP6V1G2, ATP6V1G2-DDX39B, ATP6V1H, ATP7A, ATP7B, ATP8A1, ATP8A2, ATP8B1, ATP8B2, ATP8B3, ATP8B4, ATP9A, ATP9B, ATPAF1, ATPAF2, ATPSCKMT, ATR, ATRAID, ATRIP,
ATRN, ATRNL1, ATRX, ATXN1, ATXN10, ATXN1L, ATXN2, ATXN2L, ATXN3, ATXN7, ATXN7L1, ATXN7L2, ATXN7L3, ATXN7L3B, AUH, AUNIP, AUP1, AURKA, AURKAIP1, AURKB, AUTS2, AVEN, AVL9, AVPI1, AVPR1A,
AVPR1B, AVPR2, AXDND1, AXIN1, AXIN2, AXL, AZGP1, AZI2, AZIN1, AZIN2, B2M, B3GALNT1, B3GALNT2, B3GALT4, B3GALT6, B3GAT1, B3GAT2, B3GAT3, B3GLCT, B3GNT2, B3GNT3, B3GNT4, B3GNT5, B3GNT6, B3GNT7,
B4GALNT1, B4GALNT2, B4GALNT3, B4GALT1, B4GALT2, B4GALT3, B4GALT4, B4GALT5, B4GALT6, B4GALT7, B4GAT1, B9D1, B9D2, BAALC, BABAM1, BABAM2, BACE1, BACE2, BACH1, BACH2, BAD, BAG1, BAG2, BAG3, BAG4,
BAG5, BAG6, BAHCC1, BAHD1, BAIAP2, BAIAP2L1, BAIAP3, BAK1, BAMBI, BANF1, BANK1, BANP, BAP1, BAP18, BARD1, BARHL1, BARX2, BASP1, BATF, BATF2, BAX, BAZ1A, BAZ1B, BAZ2A, BAZ2B,
BBC3, BBIP1, BBLN, BBOF1, BBOX1, BBS1, BBS10, BBS12, BBS2, BBS4, BBS5, BBS7, BBS9, BBX, BCAM, BCAN, BCAP29, BCAP31, BCAR1, BCAR3, BCAS1, BCAS2, BCAS3, BCAS4, BCAT1,
BCAT2, BCCIP, BCDIN3D, BCHE, BCKDHA, BCKDHB, BCKDK, BCL10, BCL11A, BCL11B, BCL2, BCL2A1, BCL2L1, BCL2L11, BCL2L12, BCL2L13, BCL2L15, BCL2L2, BCL3, BCL6, BCL6B, BCL7B, BCL7C, BCL9, BCL9L,
BCLAF1, BCLAF3, BCO2, BCOR, BCORL1, BCR, BCS1L, BDH1, BDH2, BDKRB1, BDKRB2, BDNF, BDP1, BEAN1, BECN1, BEGAIN, BEND3, BEND4, BEND5, BEND6, BEND7, BEST1, BEST3, BET1, BET1L,
BEX1, BEX2, BEX3, BFAR, BFSP1, BGLAP, BHLHE40, BHLHE41, BHMT, BICC1, BICD1, BICD2, BICDL1, BICDL2, BICRA, BICRAL, BIK, BIN1, BIN2, BIN3, BIRC2, BIRC3, BIRC5, BIRC6, BIVM,
BIVM-ERCC5, BKGD, BLCAP, BLID, BLM, BLMH, BLNK, BLOC1S1, BLOC1S2, BLOC1S3, BLOC1S4, BLOC1S5, BLOC1S5-TXNDC5, BLOC1S6, BLTP1, BLTP2, BLTP3A, BLTP3B, BLVRA, BLVRB, BLZF1, BMAL1, BMAL2, BMERB1, BMF,
BMI1, BMP1, BMP2, BMP2K, BMP3, BMP4, BMP6, BMP7, BMP8A, BMP8B, BMPR1A, BMPR1B, BMPR2, BMS1, BMX, BNC1, BNC2, BNIP1, BNIP2, BNIP3, BNIP3L, BOC, BOD1, BOD1L1, BOK,
BOLA1, BOLA3, BOP1, BORA, BORCS5, BORCS7, BORCS7-ASMT, BORCS8, BPGM, BPHL, BPI, BPIFB1, BPIFC, BPNT1, BPNT2, BPTF, BRAF, BRAP, BRAT1, BRCA1, BRCA2, BRCC3, BRD1, BRD10, BRD2,
BRD3, BRD3OS, BRD4, BRD7, BRD8, BRD9, BRF1, BRF2, BRI3, BRI3BP, BRICD5, BRINP2, BRINP3, BRIP1, BRIX1, BRK1, BRME1, BRMS1, BRMS1L, BROX, BRPF1, BRPF3, BRSK1, BRSK2, BRWD1,
BRWD3, BSCL2, BSDC1, BSG, BSN, BSND, BST2, BSX, BTAF1, BTBD1, BTBD10, BTBD17, BTBD18, BTBD19, BTBD2, BTBD3, BTBD6, BTBD7, BTBD8, BTBD9, BTC, BTD, BTF3, BTF3L4, BTG1,
BTG2, BTG3, BTK, BTN2A1, BTN2A2, BTN3A2, BTNL8, BTRC, BUB1, BUB1B, BUB3, BUD13, BUD23, BUD31, BYSL, BZW1, BZW2, C10orf143, C10orf55, C10orf62, C10orf67, C10orf71, C10orf90, C11orf16, C11orf24,
C11orf52, C11orf65, C11orf68, C11orf71, C11orf86, C11orf91, C11orf96, C11orf98, C12orf42, C12orf43, C12orf57, C12orf60, C12orf76, C13orf46, C14orf119, C14orf132, C14orf39, C14orf93, C15orf40, C15orf61, C15orf62, C16orf46, C16orf95, C17orf100, C17orf113,
C17orf58, C17orf67, C17orf75, C18orf21, C18orf32, C18orf54, C19orf12, C19orf25, C19orf33, C19orf38, C19orf44, C19orf47, C19orf48P, C19orf53, C19orf73, C19orf81, C19orf85, C1D, C1GALT1, C1GALT1C1, C1GALT1C1L, C1orf105, C1orf116, C1orf122, C1orf159,
C1orf167, C1orf174, C1orf198, C1orf21, C1orf210, C1orf216, C1orf226, C1orf232, C1orf35, C1orf50, C1orf52, C1orf53, C1orf56, C1orf74, C1orf94, C1QBP, C1QC, C1QL1, C1QL4, C1QTNF1, C1QTNF12, C1QTNF6, C1R, C1RL, C1S,
C2, C20orf141, C20orf203, C20orf96, C21orf58, C21orf91, C22orf15, C22orf23, C22orf31, C22orf39, C22orf46P, C2CD2, C2CD2L, C2CD3, C2CD4A, C2CD4B, C2CD4D, C2CD5, C2orf15, C2orf42, C2orf68, C2orf69, C2orf76, C2orf78, C2orf81,
C2orf92, C3, C3AR1, C3orf18, C3orf36, C3orf38, C3orf49, C3orf52, C3orf70, C3orf80, C4BPB, C4orf33, C4orf36, C4orf46, C4orf51, C4orf54, C5AR1, C5AR2, C5orf15, C5orf22, C5orf24, C5orf34, C5orf46, C5orf47, C5orf63,
C5orf67, C6orf120, C6orf132, C6orf141, C6orf15, C6orf47, C6orf52, C6orf62, C6orf89, C7orf25, C8G, C8orf33, C8orf44, C8orf58, C8orf74, C8orf76, C8orf82, C8orf88, C9, C9orf153, C9orf40, C9orf43, C9orf72, C9orf78, C9orf85,
CA1, CA10, CA11, CA12, CA13, CA14, CA2, CA5B, CA8, CA9, CAAP1, CAB39, CAB39L, CABCOCO1, CABIN1, CABLES1, CABLES2, CABP1, CABP5, CABYR, CACFD1, CACHD1, CACNA1A, CACNA1C, CACNA1D,
CACNA1G, CACNA1S, CACNA2D1, CACNA2D2, CACNA2D3, CACNA2D4, CACNB1, CACNB2, CACNB3, CACNB4, CACNG2, CACNG6, CACNG7, CACNG8, CACTIN, CACUL1, CACYBP, CAD, CADM1, CADM2, CADM3, CADM4, CADPS, CADPS2, CAGE1,
CALB1, CALB2, CALCB, CALCOCO1, CALCOCO2, CALCR, CALCRL, CALD1, CALHM3, CALHM5, CALM1, CALM2, CALM3, CALR, CALR3, CALU, CAMK1, CAMK1D, CAMK1G, CAMK2B, CAMK2D, CAMK2G, CAMK2N1, CAMK4, CAMKK1,
CAMKK2, CAMKMT, CAMLG, CAMP, CAMSAP1, CAMSAP2, CAMSAP3, CAMTA1, CAMTA2, CAND1, CAND2, CANT1, CANX, CAP1, CAP2, CAPG, CAPN1, CAPN10, CAPN11, CAPN12, CAPN13, CAPN14, CAPN15, CAPN2, CAPN3,
CAPN5, CAPN7, CAPN8, CAPNS1, CAPRIN1, CAPRIN2, CAPS, CAPS2, CAPZA1, CAPZA2, CAPZB, CARD10, CARD14, CARD19, CARD6, CARD8, CARD9, CARF, CARHSP1, CARM1, CARMIL1, CARMIL2, CARNMT1, CARS1, CARS2,
CASC3, CASKIN2, CASP14, CASP2, CASP3, CASP4, CASP6, CASP7, CASP8, CASP9, CAST, CASTOR1, CASTOR3P, CASZ1, CAT, CATIP, CATSPER1, CATSPER4, CATSPERD, CATSPERE, CATSPERG, CATSPERQ, CAV1, CAV2, CAVIN1,
CAVIN2, CAVIN3, CAVIN4, CBFA2T2, CBFB, CBL, CBLB, CBLC, CBLIF, CBLL1, CBLN1, CBLN2, CBLN3, CBR1, CBR3, CBR4, CBX1, CBX2, CBX3, CBX4, CBX5, CBX6, CBX7, CBX8, CBY1,
CC2D1A, CC2D1B, CC2D2B, CCAR1, CCAR2, CCBE1, CCDC102B, CCDC106, CCDC107, CCDC110, CCDC112, CCDC117, CCDC12, CCDC121, CCDC124, CCDC125, CCDC126, CCDC127, CCDC13, CCDC134, CCDC136, CCDC137, CCDC138, CCDC14, CCDC142,
CCDC146, CCDC148, CCDC149, CCDC15, CCDC150, CCDC157, CCDC159, CCDC160, CCDC163, CCDC167, CCDC169, CCDC170, CCDC171, CCDC174, CCDC175, CCDC177, CCDC18, CCDC183, CCDC184, CCDC186, CCDC190, CCDC191, CCDC192, CCDC194, CCDC197,
CCDC198, CCDC22, CCDC24, CCDC25, CCDC28A, CCDC28A-AS1, CCDC28B, CCDC3, CCDC30, CCDC32, CCDC33, CCDC34, CCDC38, CCDC39, CCDC40, CCDC42, CCDC43, CCDC47, CCDC50, CCDC51, CCDC54, CCDC57, CCDC59, CCDC6, CCDC61,
CCDC62, CCDC63, CCDC66, CCDC68, CCDC69, CCDC7, CCDC70, CCDC71, CCDC71L, CCDC74A, CCDC74B, CCDC77, CCDC78, CCDC8, CCDC80, CCDC82, CCDC83, CCDC85A, CCDC85B, CCDC85C, CCDC86, CCDC87, CCDC88A, CCDC88B, CCDC88C,
CCDC9, CCDC90B, CCDC91, CCDC92, CCDC93, CCDC97, CCDC9B, CCER2, CCHCR1, CCL2, CCL22, CCL24, CCL26, CCL27, CCL3, CCM2, CCM2L, CCN1, CCN2, CCN3, CCN5, CCNA1, CCNA2, CCNB1, CCNB1IP1,
CCNB2, CCNB3, CCNC, CCND1, CCND2, CCND3, CCNDBP1, CCNE1, CCNE2, CCNF, CCNG1, CCNG2, CCNH, CCNI, CCNI2, CCNJ, CCNJL, CCNK, CCNL1, CCNL2, CCNP, CCNQ, CCNT1, CCNT2, CCNY,
CCNYL1, CCP110, CCPG1, CCR1, CCR10, CCR3, CCR5, CCR7, CCRL2, CCS, CCSAP, CCSER1, CCSER2, CCT2, CCT3, CCT4, CCT5, CCT6A, CCT6B, CCT7, CCT8, CCZ1, CCZ1B, CD109, CD14,
CD151, CD163L1, CD164, CD164L2, CD200, CD209, CD22, CD24, CD244, CD248, CD274, CD276, CD2AP, CD2BP2, CD300A, CD300LG, CD302, CD320, CD3D, CD40, CD44, CD46, CD47, CD52, CD53,
CD55, CD58, CD59, CD6, CD63, CD68, CD70, CD72, CD79A, CD80, CD81, CD82, CD83, CD8A, CD9, CD99, CDA, CDADC1, CDAN1, CDC123, CDC14A, CDC14B, CDC16, CDC20, CDC20B,
CDC23, CDC25A, CDC25B, CDC25C, CDC26, CDC27, CDC34, CDC37, CDC37L1, CDC40, CDC42, CDC42BPA, CDC42BPB, CDC42BPG, CDC42EP1, CDC42EP2, CDC42EP3, CDC42EP4, CDC42SE1, CDC42SE2, CDC45, CDC50A, CDC50B, CDC5L, CDC6,
CDC7, CDC73, CDCA2, CDCA3, CDCA4, CDCA5, CDCA7, CDCA7L, CDCA8, CDCP1, CDH1, CDH10, CDH11, CDH13, CDH15, CDH2, CDH22, CDH23, CDH24, CDH26, CDH3, CDH5, CDH6, CDH7, CDH8,
CDHR2, CDHR3, CDHR4, CDIN1, CDIP1, CDIPT, CDK1, CDK10, CDK11A, CDK11B, CDK12, CDK13, CDK15, CDK16, CDK17, CDK18, CDK19, CDK2, CDK20, CDK2AP1, CDK2AP2, CDK3, CDK4, CDK5, CDK5R1,
CDK5R2, CDK5RAP1, CDK5RAP2, CDK5RAP3, CDK6, CDK7, CDK8, CDK9, CDKAL1, CDKL1, CDKL2, CDKL3, CDKL4, CDKL5, CDKN1A, CDKN1B, CDKN1C, CDKN2A, CDKN2AIP, CDKN2B, CDKN2C, CDKN2D, CDKN3, CDNF, CDON,
CDPF1, CDR2, CDR2L, CDS1, CDS2, CDT1, CDV3, CDX2, CDYL, CDYL2, CEACAM1, CEACAM19, CEACAM5, CEACAM6, CEACAM7, CEACAM8, CEBPA, CEBPB, CEBPD, CEBPE, CEBPG, CEBPZ, CEBPZOS, CELF1, CELF2,
CELF3, CELF4, CELF5, CELF6, CELSR1, CELSR2, CELSR3, CEMIP, CEMIP2, CEMP1, CENATAC, CEND1, CENPA, CENPB, CENPBD1P, CENPC, CENPE, CENPF, CENPH, CENPI, CENPK, CENPL, CENPM, CENPN, CENPO,
CENPP, CENPQ, CENPS, CENPS-CORT, CENPT, CENPU, CENPV, CENPW, CENPX, CEP104, CEP112, CEP120, CEP126, CEP128, CEP131, CEP135, CEP15, CEP152, CEP162, CEP164, CEP170, CEP170B, CEP19, CEP192, CEP20,
CEP250, CEP290, CEP295, CEP350, CEP41, CEP43, CEP44, CEP55, CEP57, CEP57L1, CEP63, CEP68, CEP70, CEP72, CEP76, CEP78, CEP83, CEP85, CEP85L, CEP89, CEP95, CEP97, CEPT1, CER1, CERCAM,
CERK, CERKL, CERS1, CERS2, CERS4, CERS5, CERS6, CERT1, CES2, CES3, CETN2, CETN3, CFAP119, CFAP144, CFAP161, CFAP184, CFAP20, CFAP206, CFAP20DC, CFAP210, CFAP221, CFAP251, CFAP263, CFAP276, CFAP298,
CFAP298-TCP10L, CFAP300, CFAP36, CFAP410, CFAP418, CFAP43, CFAP44, CFAP45, CFAP46, CFAP52, CFAP53, CFAP54, CFAP57, CFAP61, CFAP65, CFAP68, CFAP69, CFAP70, CFAP73, CFAP74, CFAP77, CFAP91, CFAP92, CFAP95, CFAP96,
CFAP97, CFAP97D1, CFAP99, CFB, CFDP1, CFH, CFI, CFL1, CFL2, CFLAR, CGAS, CGB1, CGB2, CGB3, CGB7, CGGBP1, CGN, CGNL1, CGRRF1, CHAC1, CHAC2, CHAD, CHAF1A, CHAF1B, CHAMP1,
CHCHD1, CHCHD10, CHCHD2, CHCHD3, CHCHD4, CHCHD5, CHCHD6, CHCHD7, CHCT1, CHD1, CHD1L, CHD2, CHD3, CHD4, CHD5, CHD6, CHD7, CHD8, CHD9, CHDH, CHEK1, CHEK2, CHERP, CHFR, CHGA,
CHGB, CHI3L1, CHI3L2, CHIA, CHIC1, CHIC2, CHID1, CHIT1, CHKA, CHKB, CHKB-CPT1B, CHLSN, CHM, CHML, CHMP1A, CHMP1B, CHMP2A, CHMP2B, CHMP3, CHMP4A, CHMP4B, CHMP4C, CHMP5, CHMP6, CHMP7,
CHN1, CHN2, CHODL, CHORDC1, CHP1, CHPF, CHPF2, CHRAC1, CHRD, CHRM1, CHRM4, CHRNA1, CHRNA5, CHRNA7, CHRNA9, CHRNB1, CHRNB2, CHRNB4, CHRND, CHRNE, CHST10, CHST11, CHST12, CHST13, CHST14,
CHST15, CHST6, CHST8, CHSY1, CHSY3, CHTF18, CHTF8, CHTOP, CHUK, CHURC1, CHURC1-FNTB, CIAO1, CIAO2A, CIAO2B, CIAO3, CIAPIN1, CIART, CIB1, CIB2, CIB4, CIBAR1, CIC, CIITA, CILK1, CILP,
CILP2, CIMAP1B, CIMAP1C, CIMAP1D, CIMAP2, CIMAP3, CIMIP1, CIMIP2C, CIMIP5, CIMIP6, CINP, CIP2A, CIPC, CIRBP, CIROP, CIRSR, CISD1, CISD2, CISD3, CISH, CIT, CITED1, CITED2, CITED4, CIZ1,
CKAP2, CKAP2L, CKAP4, CKAP5, CKB, CKLF, CKLF-CMTM1, CKS1B, CKS2, CLASP1, CLASP2, CLASRP, CLBA1, CLCA4, CLCC1, CLCF1, CLCN2, CLCN3, CLCN4, CLCN5, CLCN6, CLCN7, CLCNKB, CLDN1, CLDN10,
CLDN11, CLDN12, CLDN16, CLDN2, CLDN23, CLDN3, CLDN4, CLDN5, CLDN6, CLDN7, CLDN8, CLDND1, CLDND2, CLEC12B, CLEC16A, CLEC18B, CLEC19A, CLEC20A, CLEC2A, CLEC2B, CLEC2D, CLEC4D, CLEC7A, CLECL1, CLGN,
CLHC1, CLIC1, CLIC2, CLIC3, CLIC4, CLINT1, CLIP1, CLIP2, CLIP4, CLK1, CLK2, CLK3, CLK4, CLMB, CLMN, CLMP, CLN3, CLN5, CLN6, CLN8, CLNK, CLNS1A, CLOCK, CLP1, CLPB,
CLPP, CLPSL2, CLPTM1, CLPTM1L, CLPX, CLSPN, CLSTN1, CLSTN2, CLSTN3, CLTA, CLTB, CLTC, CLTCL1, CLTRN, CLU, CLUH, CLUL1, CLVS1, CLVS2, CLYBL, CMAS, CMBL, CMC1, CMC2, CMC4,
CMIP, CMKLR2, CMPK1, CMPK2, CMSS1, CMTM3, CMTM4, CMTM6, CMTM7, CMTM8, CMTR1, CMTR2, CNBD2, CNBP, CNDP1, CNDP2, CNEP1R1, CNFN, CNGA1, CNGA3, CNGA4, CNGB1, CNIH1, CNIH2, CNIH3,
CNIH4, CNKSR1, CNKSR2, CNKSR3, CNN1, CNN2, CNN3, CNNM2, CNNM3, CNNM4, CNOT1, CNOT10, CNOT11, CNOT12, CNOT2, CNOT3, CNOT4, CNOT6, CNOT6L, CNOT7, CNOT8, CNOT9, CNP, CNPPD1, CNPY1,
CNPY2, CNPY3, CNPY4, CNR2, CNRIP1, CNST, CNTD1, CNTFR, CNTLN, CNTN1, CNTN2, CNTN5, CNTN6, CNTNAP1, CNTNAP2, CNTNAP3, CNTRL, CNTROB, COA1, COA3, COA4, COA5, COA6, COA7, COA8,
COASY, COBL, COBLL1, COCH, COG1, COG2, COG3, COG4, COG5, COG6, COG7, COG8, COIL, COL11A2, COL12A1, COL13A1, COL14A1, COL16A1, COL17A1, COL18A1, COL1A1, COL1A2, COL20A1, COL21A1, COL22A1,
COL23A1, COL24A1, COL25A1, COL27A1, COL2A1, COL3A1, COL4A1, COL4A2, COL4A3, COL4A4, COL4A5, COL4A6, COL5A1, COL5A2, COL5A3, COL6A1, COL6A2, COL6A3, COL7A1, COL8A1, COL9A2, COL9A3, COLEC11, COLGALT1, COMMD1,
COMMD10, COMMD2, COMMD3, COMMD3-BMI1, COMMD4, COMMD5, COMMD6, COMMD7, COMMD8, COMMD9, COMT, COMTD1, COP1, COPA, COPB1, COPB2, COPE, COPG1, COPG2, COPRS, COPS2, COPS3, COPS4, COPS5, COPS6,
COPS7A, COPS7B, COPS8, COPS9, COPZ1, COQ10A, COQ10B, COQ2, COQ3, COQ4, COQ5, COQ6, COQ7, COQ8A, COQ8B, COQ9, CORIN, CORO1A, CORO1B, CORO1C, CORO2A, CORO2B, CORO6, CORO7, CORO7-PAM16,
COTL1, COX10, COX11, COX14, COX15, COX16, COX17, COX18, COX19, COX20, COX4I1, COX5A, COX5B, COX6A1, COX6B1, COX6B2, COX6C, COX7A2, COX7A2L, COX7B, COX7C, COX8A, COXFA4, COXFA4L3, CP,
CPA2, CPA4, CPA6, CPAMD8, CPAP, CPD, CPE, CPEB1, CPEB2, CPEB3, CPEB4, CPED1, CPLANE1, CPLANE2, CPLX1, CPLX2, CPM, CPNE1, CPNE2, CPNE3, CPNE4, CPNE7, CPNE8, CPOX, CPPED1,
CPQ, CPS1, CPSF1, CPSF2, CPSF3, CPSF4, CPSF4L, CPSF6, CPSF7, CPT1A, CPT1B, CPT1C, CPT2, CPTP, CPVL, CPXM1, CPZ, CRABP2, CRACD, CRACDL, CRACR2A, CRACR2B, CRADD, CRAMP1, CRAT,
CRB2, CRB3, CRBN, CRCP, CREB1, CREB3, CREB3L1, CREB3L2, CREB3L4, CREB5, CREBBP, CREBL2, CREBRF, CREBZF, CREG1, CREG2, CRELD1, CRELD2, CREM, CRHR1, CRIM1, CRIP1, CRIP2, CRIP3, CRIPAK,
CRIPT, CRIPTO, CRISP3, CRISPLD1, CRISPLD2, CRK, CRKL, CRLF1, CRLF2, CRLF3, CRLS1, CRMP1, CRNKL1, CROCC, CROT, CRPPA, CRTAC1, CRTAM, CRTAP, CRTC1, CRTC2, CRTC3, CRX, CRY1, CRY2,
CRYBA2, CRYBG1, CRYBG2, CRYBG3, CRYGB, CRYGC, CRYGN, CRYGS, CRYL1, CRYM, CRYZ, CRYZL1, CS, CSAD, CSDC2, CSDE1, CSE1L, CSF1, CSF1R, CSF2, CSF2RA, CSF2RB, CSF3, CSF3R, CSGALNACT1,
CSGALNACT2, CSH2, CSHL1, CSK, CSKMT, CSMD2, CSMD3, CSNK1A1, CSNK1A1L, CSNK1D, CSNK1E, CSNK1G1, CSNK1G2, CSNK1G3, CSNK2A1, CSNK2A2, CSNK2A3, CSNK2B, CSPG4, CSPG5, CSPP1, CSRNP1, CSRNP2, CSRNP3, CSRP1,
CSRP2, CST2, CST3, CST6, CST7, CST8, CST9, CSTB, CSTF1, CSTF2, CSTF2T, CSTF3, CSTPP1, CT62, CT83, CTBP1, CTBP2, CTC1, CTCF, CTDNEP1, CTDP1, CTDSP1, CTDSP2, CTDSPL2, CTF1,
CTH, CTHRC1, CTIF, CTNNA1, CTNNA2, CTNNA3, CTNNAL1, CTNNB1, CTNNBIP1, CTNNBL1, CTNND1, CTNND2, CTNS, CTPS1, CTPS2, CTR9, CTRB1, CTSA, CTSB, CTSC, CTSD, CTSE, CTSF, CTSH, CTSL,
CTSS, CTSV, CTTN, CTTNBP2, CTTNBP2NL, CTU1, CTU2, CTXN1, CTXN2, CTXND1, CUEDC1, CUEDC2, CUL1, CUL2, CUL3, CUL4A, CUL4B, CUL5, CUL7, CUL9, CUTA, CUTC, CUX1, CUX2, CUZD1,
CWC15, CWC22, CWC25, CWC27, CWF19L1, CWF19L2, CX3CL1, CXADR, CXCL1, CXCL12, CXCL16, CXCL17, CXCL2, CXCL3, CXCL5, CXCL6, CXCL8, CXCL9, CXCR1, CXCR3, CXCR4, CXCR5, CXCR6, CXorf38, CXorf58,
CXorf66, CXXC1, CXXC4, CXXC5, CYB561, CYB561A3, CYB561D1, CYB561D2, CYB5A, CYB5B, CYB5D1, CYB5D2, CYB5R1, CYB5R2, CYB5R3, CYB5R4, CYB5R5, CYBA, CYBC1, CYBRD1, CYC1, CYCS, CYFIP1, CYGB, CYLD,
CYP11A1, CYP17A1, CYP19A1, CYP1A1, CYP1B1, CYP20A1, CYP24A1, CYP26A1, CYP26B1, CYP27B1, CYP2B6, CYP2D6, CYP2E1, CYP2J2, CYP2R1, CYP2S1, CYP2U1, CYP2W1, CYP39A1, CYP3A43, CYP46A1, CYP4B1, CYP4F3, CYP4F8, CYP4V2,
CYP51A1, CYP7A1, CYP7B1, CYREN, CYRIA, CYRIB, CYSRT1, CYSTM1, CYTH1, CYTH2, CYTH3, CYTH4, CYTIP, CYYR1, CZIB, D2HGDH, DAAM1, DAAM2, DAB1, DAB2, DAB2IP, DACT1, DACT2, DACT3, DAD1,
DAG1, DAGLA, DAGLB, DALRD3, DAND5, DAO, DAOA, DAP, DAP3, DAPK2, DAPK3, DAPP1, DARS1, DARS2, DAW1, DAXX, DAZAP1, DAZAP2, DAZL, DBF4, DBF4B, DBI, DBN1, DBNDD1, DBNDD2,
DBNL, DBP, DBR1, DBT, DBX2, DCAF1, DCAF10, DCAF11, DCAF12, DCAF13, DCAF15, DCAF16, DCAF17, DCAF4, DCAF5, DCAF6, DCAF7, DCAF8, DCAKD, DCANP1, DCBLD1, DCBLD2, DCC, DCDC2, DCDC2B,
DCHS2, DCK, DCLK1, DCLK2, DCLRE1A, DCLRE1B, DCLRE1C, DCP1A, DCP1B, DCP2, DCPH1, DCST2, DCSTAMP, DCTD, DCTN1, DCTN2, DCTN3, DCTN4, DCTN5, DCTN6, DCTPP1, DCUN1D1, DCUN1D2, DCUN1D3, DCUN1D4,
DCUN1D5, DCXR, DDA1, DDAH1, DDAH2, DDB1, DDB2, DDHD1, DDHD2, DDI2, DDIAS, DDIT3, DDIT4, DDN, DDOST, DDR1, DDR2, DDRGK1, DDX1, DDX10, DDX11, DDX17, DDX18, DDX19A, DDX19B,
DDX20, DDX21, DDX23, DDX24, DDX25, DDX27, DDX28, DDX31, DDX39A, DDX39B, DDX3X, DDX41, DDX42, DDX43, DDX46, DDX47, DDX49, DDX5, DDX50, DDX51, DDX52, DDX54, DDX55, DDX56, DDX59,
DDX6, DDX60, DDX60L, DEAF1, DECR1, DECR2, DEDD, DEDD2, DEF6, DEF8, DEFB124, DEFB135, DEGS1, DEGS2, DEK, DELE1, DELEC1, DEMA1, DENND10, DENND11, DENND1A, DENND1B, DENND1C, DENND2A, DENND2B,
DENND2C, DENND3, DENND4A, DENND4B, DENND4C, DENND5A, DENND5B, DENND6A, DENND6B, DENR, DEPDC1, DEPDC1B, DEPDC4, DEPDC5, DEPDC7, DEPP1, DEPTOR, DERA, DERL1, DERL2, DERL3, DERPC, DESI1, DESI2, DET1,
DEXI, DFFA, DFFB, DGAT1, DGAT2, DGCR2, DGCR6L, DGCR8, DGKA, DGKB, DGKD, DGKE, DGKG, DGKH, DGKI, DGKK, DGKQ, DGKZ, DGLUCY, DGUOK, DHCR24, DHCR7, DHDDS, DHDH, DHFR,
DHFR2, DHH, DHODH, DHPS, DHRS1, DHRS11, DHRS12, DHRS13, DHRS2, DHRS3, DHRS4, DHRS4L2, DHRS7, DHRS7B, DHRS9, DHRSX, DHTKD1, DHX15, DHX16, DHX29, DHX30, DHX32, DHX33, DHX34, DHX35,
DHX36, DHX37, DHX38, DHX40, DHX57, DHX58, DHX8, DHX9, DIABLO, DIAPH1, DIAPH2, DIAPH3, DICER1, DIDO1, DIMT1, DIO1, DIO2, DIP2A, DIP2B, DIP2C, DIPK1A, DIPK1B, DIPK2A, DIRAS1, DIRAS2,
DIS3, DIS3L, DIS3L2, DISC1, DISP3, DIXDC1, DKC1, DKFZp434P228, DKK1, DKK2, DKK3, DKKL1, DLAT, DLC1, DLD, DLEU1, DLG1, DLG2, DLG3, DLG4, DLG5, DLGAP1, DLGAP4, DLGAP5, DLK2,
DLL1, DLL3, DLL4, DLST, DLX1, DLX2, DLX3, DLX4, DLX5, DLX6, DMAC2, DMAC2L, DMAP1, DMBT1, DMBX1, DMD, DMGDH, DMKN, DMPK, DMRT1, DMRTA1, DMRTC2, DMTF1, DMTN, DMWD,
DMXL1, DMXL2, DNA2, DNAAF1, DNAAF10, DNAAF11, DNAAF19, DNAAF3, DNAAF4, DNAAF5, DNAAF8, DNAAF9, DNAH1, DNAH10, DNAH10OS, DNAH11, DNAH12, DNAH14, DNAH17, DNAH2, DNAH3, DNAH5, DNAH6, DNAH7, DNAH8,
DNAH9, DNAI1, DNAI4, DNAI7, DNAJA1, DNAJA2, DNAJA3, DNAJB1, DNAJB11, DNAJB12, DNAJB13, DNAJB14, DNAJB2, DNAJB4, DNAJB5, DNAJB6, DNAJB9, DNAJC1, DNAJC10, DNAJC11, DNAJC13, DNAJC14, DNAJC16, DNAJC17, DNAJC18,
DNAJC19, DNAJC2, DNAJC21, DNAJC22, DNAJC24, DNAJC25, DNAJC25-GNG10, DNAJC27, DNAJC28, DNAJC3, DNAJC30, DNAJC4, DNAJC5, DNAJC5B, DNAJC6, DNAJC7, DNAJC8, DNAL1, DNAL4, DNASE1, DNASE1L1, DNASE1L2, DNASE1L3, DNASE2, DNER,
DNHD1, DNLZ, DNM1, DNM1L, DNM2, DNM3, DNMBP, DNMT1, DNMT3A, DNMT3B, DNMT3L, DNPEP, DNPH1, DNTTIP1, DNTTIP2, DOC2A, DOCK1, DOCK10, DOCK2, DOCK4, DOCK5, DOCK6, DOCK7, DOCK8, DOCK9,
DOHH, DOK1, DOK4, DOK5, DOK7, DOLK, DOLPP1, DONSON, DOP1A, DOP1B, DORIP1, DOT1L, DPAGT1, DPCD, DPEP2NB, DPF1, DPF2, DPF3, DPH1, DPH2, DPH3, DPH5, DPH6, DPH7, DPM1,
DPM2, DPM3, DPP10, DPP3, DPP4, DPP7, DPP8, DPP9, DPPA4, DPY19L1, DPY19L2, DPY19L3, DPY19L4, DPY30, DPYD, DPYSL2, DPYSL3, DPYSL4, DPYSL5, DQX1, DR1, DRAM1, DRAM2, DRAP1, DRAXIN,
DRC10, DRC12, DRC3, DRC4, DRC5, DRC7, DRC8, DRC9, DRD1, DRD2, DRD3, DRG1, DRG2, DRGX, DROSHA, DRP2, DSC2, DSCAM, DSCAML1, DSCC1, DSE, DSEL, DSG2, DSG3, DSN1,
DSP, DSPP, DST, DSTN, DSTYK, DTD1, DTD2, DTL, DTNA, DTNB, DTNBP1, DTWD1, DTWD2, DTX1, DTX2, DTX3, DTX3L, DTX4, DTYMK, DUS1L, DUS2, DUS3L, DUS4L, DUSP1, DUSP10,
DUSP11, DUSP12, DUSP13B, DUSP14, DUSP15, DUSP16, DUSP18, DUSP19, DUSP2, DUSP21, DUSP22, DUSP23, DUSP28, DUSP29, DUSP3, DUSP4, DUSP5, DUSP6, DUSP7, DUSP8, DUSP9, DUT, DVL1, DVL2, DVL3,
DXO, DYM, DYNC1H1, DYNC1I1, DYNC1I2, DYNC1LI1, DYNC1LI2, DYNC2H1, DYNC2I1, DYNC2I2, DYNC2LI1, DYNLL1, DYNLL2, DYNLRB1, DYNLRB2, DYNLT1, DYNLT2, DYNLT2B, DYNLT3, DYNLT4, DYNLT5, DYRK1A, DYRK1B, DYRK2, DYRK3,
DYRK4, DYSF, DZANK1, DZIP1, DZIP1L, DZIP3, E2F1, E2F2, E2F3, E2F4, E2F5, E2F6, E2F7, E2F8, E4F1, EAF1, EAF2, EAPP, EARS2, EBAG9, EBF3, EBF4, EBI3, EBNA1BP2, EBP,
EBPL, ECD, ECE1, ECE2, ECH1, ECHDC2, ECI1, ECI2, ECM1, ECPAS, ECSIT, ECT2, EDA, EDAR, EDARADD, EDC3, EDC4, EDDM13, EDEM1, EDEM2, EDEM3, EDF1, EDN1, EDN2, EDNRA

Transcription factor: SMAD3 (SMAD family member 3)
